Organism: Rattus norvegicus
Source: DrugCentral

Targets (4):
- Oprd1 (opioid receptor, delta 1): pIC50 7.29; gpcr
- Oprk1 (opioid receptor, kappa 1): pIC50 7.29; gpcr
- Oprm1 (opioid receptor, mu 1): pIC50 7.29; gpcr
- Sigmar1 (sigma non-opioid intracellular receptor 1): pIC50 7.29; gpcr

Compound: methadone
